Organism: Mus musculus
Source: miEAA, GO Annotations indirect mature

microRNAs (6):
- mmu-miR-19b-3p
- mmu-miR-26a-5p
- mmu-miR-124-3p
- mmu-miR-17-5p
- mmu-miR-149-5p
- mmu-miR-758-3p

microRNA set: UTP catabolic process (GO:0046052)
